# heterochromatin boundary formation

Organism: Candidozyma auris
Source: Gene Ontology annotations
Aspect: biological process
Evidence codes: IEA electronic annotation

A process that forms a boundary that limits the spreading of heterochromatin along a chromosome.

Genes annotated directly: acts upstream of or within, IEA (5):
B9J08_004585 B9J08_002072 B9J08_003368 B9J08_004234 B9J08_001346

Identifier: GO:0033696
Synonyms: regulation of extent of heterochromatin formation
Parent terms: is a heterochromatin organization; part of heterochromatin formation
